# negative regulation of mesodermal cell fate specification (GO:0042662)

Organism: Mus musculus
Source: miEAA, GO Annotations indirect mature

microRNAs (4):
- mmu-miR-185-5p
- mmu-miR-3473a
- mmu-miR-741-3p
- mmu-miR-882
